Organism: Rattus norvegicus
Source: Alliance of Genome Resources disease annotations
Evidence codes: IEA electronic annotation

Associated genes (1):
- Zfhx2 (zinc finger homeobox 2): implicated via orthology, IEA based on ZFHX2 (Hsa), Zfhx2 (Mmu)

Disease: Marsili syndrome
A syndrome that is characterized by a lowered ability to sense pain, to experience temperature, and to sweat and that has material basis in heterozygous mutation in the ZFHX2 gene on chromosome 14q11.
Identifier: DOID:0081075
Synonyms: Congenital Analgesia, Autosomal Dominant; Indifference to Pain, Congenital, Autosomal Dominant; INSENSITIVITY TO PAIN, CONGENITAL, AUTOSOMAL DOMINANT; MARSIS
Parent terms: is a hereditary sensory and autonomic neuropathy; is a autosomal dominant disease; is a Congenital Pain Insensitivity
